Abnormality of fundus pigmentation
Homo sapiens, DisGeNET, all sources

UMLS: C4703439
Class: Finding

Score 0.1 to 0.3 (14):
- CNGA1 (cyclic nucleotide gated channel subunit alpha 1)
- CRX (cone-rod homeobox)
- PDE6G (phosphodiesterase 6G)
- RBP3 (retinol binding protein 3)
- RDH5 (retinol dehydrogenase 5)
- PRPH2 (peripherin 2)
- RHO (rhodopsin)
- RLBP1 (retinaldehyde binding protein 1)
- ROM1 (retinal outer segment membrane protein 1)
- CLRN1 (clarin 1)
- LRAT (lecithin retinol acyltransferase)
- AIPL1 (AIP like 1 HSP90 co-chaperone)
- ARL6 (ARF like GTPase 6)
- CFAP418 (cilia and flagella associated protein 418)
